Organism: Homo sapiens
Source: Harmonizome dataset DisGeNET Gene-Disease Associations
Set type: disease
Association: gene-disease associations curated from genetic association studies
Measurement: genetic association by data aggregation from genome-wide association and other genetic association studies

Genes (28):
ACOT13 APOB CD37 COX8A FCGRT FUT4 GATA1 GGCT GLS HAMP HBA1 HBA2 HBB HBD HBE1 HBG1 HBG2 HBS1L HBZ IL6 OR13J1 PMCH SEA STK3 TBX1
TNF TRIO VWF

Gene set: Beta^0^ Thalassemia
Link: https://www.disgenet.org/browser/0/1/0/C0271980
